GO term: respiratory chain complex III
Species: Nakaseomyces glabratus CBS 138
Database: Gene Ontology annotations
Description: A protein complex that transfers electrons from ubiquinol to cytochrome c and translocates two protons across a membrane. The complex contains a core structure of three catalytic subunits: cytochrome b, the Rieske iron sulfur protein (ISP), and cytochrome c1, which are arranged in an integral membrane-bound dimeric complex; additional subunits are present, and vary among different species.
Identifier: GO:0045275
Synonyms: complex III; cytochrome bc(1) complex; cytochrome bc1 complex; ubiquinol-cytochrome c oxidoreductase complex; ubiquinol-cytochrome-c reductase complex
Parent terms: is a cytochrome complex; is a respiratory chain complex; is a transmembrane transporter complex; is a oxidoreductase complex
Aspect: cellular component
Evidence codes: IEA electronic annotation; ISO sequence orthology

Genes annotated directly (2):
- CAGL0G10153g: part of, IEA
- cytB: part of, ISO PMID:12527359
